Organism: Homo sapiens
Source: Enrichr library Rummagene transcription factors
Set type: gene sets mined from supplementary tables of open-access papers
Resource: https://rummagene.com/

Genes (25):
GM2A, H2AJ, RACK1, EPHX1, EPS8L2, HDAC3, FGF13, F2R, H1-2, FOXO3, EPHA2, HBEGF, HINT1, GLS2, FDXR, FOS, FBXW7, ERCC5, FAS, FAM162A, GPX2, H2AC25, HEXIM1, GADD45A, FUCA1

Set: PMC7538956-41467 2020 18817 MOESM1 ESM.docx-15-P53 Pathway Gene Set 2 TP53
Study: PMC7538956
